Organism: Homo sapiens
Source: Probes & Drugs

Targets (6):
- CDK2 (cyclin dependent kinase 2): inhibitor; biochemical pActivity 6.64; cellular pActivity 6.34
- CDKL2 (cyclin dependent kinase like 2): biochemical pActivity 6.64; cellular pActivity 6.86
- STK16 (serine/threonine kinase 16): biochemical pActivity 6.35
- BMP2K (BMP2 inducible kinase): biochemical pActivity 6.86; cellular pActivity 5.21
- GAK (cyclin G associated kinase): biochemical pActivity 5.41
- AAK1 (AP2 associated kinase 1): biochemical pActivity 7.16; cellular pActivity 5.73

Compound: SGC-CDKL2/AAK1/BMP2K-1
